Gene set: nervous system disease (part 2 of 2)
Species: Homo sapiens
Database: Harmonizome dataset GWASdb SNP-Disease Associations
Description: A disease of anatomical entity that is located_in the central nervous system or located_in the peripheral nervous system. (Human Disease Ontology, DOID_863)
Link: http://jjwanglab.org/gwasdb/gwasdb2/gwasdb2/go_trait/DOID:863
Set type: disease
Association: gene-disease associations by manual GWAS curation
Measurement: genetic association by data aggregation from genome-wide association and other genetic association studies

Genes, continued:
GALNS LRRC39 DPPA2 MOGAT1 ASCC3 BRMS1L CYRIB LRRN1 TESC HDDC2 BMAL2 WDR82 IL5RA PRDM2 LINC00299 CCHCR1 GPNMB SCARB2 SPIDR EGFLAM CD160 GATC TSPAN11 LYN CTTNBP2
XIRP2 GRM1 ALDH1A2 ABCA4 ARHGEF38 ANKMY2 UGT2B7 WDHD1 PAK4 MUC12 TAFA4 CPS1 BICRAL HSD17B2 TAS1R2 CD300A LY6K MGLL PPFIA4 PPP1R36 BCAR1 PPM1B AEN LOC100652840 IFNGR1
TMCO5B TAF15 AFF3 SPP2 UHRF2 DTNBP1 DTHD1 HTT DBT KCNMB2 SLC38A7 CFAP57 MYO15A CASK SSX2IP ZRANB1 SLIT2 PLCE1 TLR10 ATP8B1 KDM2B FRYL DSTYK PIGL CASQ1
GRM5 PAX9 COG3 SELENBP1 GPR156 PLEKHH1 ACTG1 NTN1 LRRC23 ALLC FLNB SLCO1B1 LARS2 DYNC2H1 NPHS2 ADRB2 FOXP2 CYP4B1 EFCAB14 ZNF282 CYB5R5 CFAP95 SEC23A MISP ATP7B
KDM7A ECPAS CDH9 DAGLA ACTR3B CD200 ANKRD26P3 XPNPEP1 COL2A1 NRG1 CCNYL2 MYOF FRMD4B GID4 SLC25A14 LRPPRC FER1L4 DGCR8 PLCG1 E2F5 SLC35D1 MAGEB10 YJEFN3 TBX10 CPQ
TRMT11 KCNK17 SERPINE2 CREB3L1 DCAKD LOC645177 NUDT17 SLC17A6 TNP2 LRCH1 HKDC1 PLCB4 ITGA6 FBLN1 ARMC3 ZNF496 IPO13 RALGAPA1 LRIT2 TFDP2 SEMA5B LRRC7 TEX38 TNS1 TANGO2
LOC388210 L3MBTL4 ST6GALNAC3 SPOCK3 TIMM44 SCN3A MUC4 LARP1B CPVL PLXNC1 GPHN UTP14C RFX2 HUNK HSP90AB1 ATP2B4 PARD3 POTEA ARHGEF33 LOC100652894 BCL11B DENND2B ARHGAP27 ANKRD16 SPPL2B
SAMD4A C4orf17 SCEL OLFML2B EVL FLJ33534 OTUD7A ABCC10 PLCG2 MVB12B TAF5 MIS18A ITPA NXPH2 CCNY PPFIBP2 ESRRB ACSL4 ZNF146 KIF7 NPSR1 CYB561 SETD1A BMP5 IL40
KRT26 GALNT3 CCN4 DCHS1 ALG11 ELAVL2 ANXA6 SPACA3 CATSPERD ACTN1 RANBP1 ATP5MK TCEA1 SPACA7 ARHGEF12 EIF4A3 ABAT MCHR2 ENPP1 GRK6 FRMD8 PLA2G6 CLUL1 MAN1A1 WDR31
STK38L LOC100288728 HABP2 DEPDC5 SFRP2 TP53BP1 SLC6A6 AIF1 CALHM2 DHX57 TMEM14A IGFBP7 BCL9 TNFSF13B RNF14 LOC146513 MED17 YOD1 CEP135 DNAI3 GAS2 TBX15 KCNV2 FHL3 LRRC41
GEMIN6 MAP3K1 ERC1 GSTZ1 SRPK1 LY6G5C GSG1L PDGFRB AGL ZDHHC8 PFKL DEFB122 COPA PPRC1 AACS DEPTOR QTGAL TAS2R19 OPN5 SLC35F4 RFX1 ZNF124 ARAF MRM3 PGR
BRINP3 YEATS2 SLC13A1 LAMP1 TMEM135 POMT2 GALP FSIP1 TEAD1 RIN2 MTAP CBLC PRKAA1 ZNF717 TMPRSS6 CHRNA1 TBPL2 GNG12 SLC25A44 TRIM26 BRCA1 MS4A3 TNFRSF10A-DT ASB3 GATAD2A
PADI1 CR2 SYT1 MAP3K5 PREPL IL16 MAP2K1 LARP6 OXCT1 MTERF3 RAI14 NAP1L1 ZNF257 TRIML2 APOM INPP5A ERGIC3 SH3TC2 KCNB1 FRMD5 FTCDNL1 MAN2A1 ZDHHC2 CD209 GPR137B
SLIRP PXYLP1 PREX2 NDUFA13 CILP2 CD8A INTS9 TSSK6 GPR180 ST3GAL1 POF1B A2ML1 HS3ST3B1 ZNF408 LHFPL5 GNA13 WNT2B CSMD3 ZNRD2 GLRX3 BPIFB3 GPR68 VPS8 CWF19L2 BMPR1B
SLCO4A1 GARIN1B NRF1 WDR11 TMEM45A ZPBP2 C1orf174 TPP2 TXNDC11 DENND1C DPP9 C19orf81 NCOA2 POLR2B MEIOB IL18R1 IMPG2 KCNQ1 PLBD1 NCF4 TNK1 IL6 SLC9A4 PAX6 ZDHHC19
RPS6KA1 SOD2 HIPK3 ARHGAP17 RETREG3 TTC23 HLCS NKRF VWA8 G6PC2 ZNF415 HAS2 SIGLEC1 FXYD1 IL36R ZFP69 SLC25A48 SHISA9 RAB29 FAM177B SORCS1 ULK4 CALCRL GMPS CARMN
LOC388813 C19orf47 INPP4B NOC3L MYO7B LOC100507175 IL7 NDP HNF4A RIC1 AFG1L SHCBP1 TPPP P2RY12 GART NWD2 ADAMTS5 NFIA TBCA DENND10 LHX6 SEC13 RP9P LOC728392 SYT9
HMCES NDUFV3 SLC25A37 FXN GRK3 UNC79 CRAT PPIP5K1 HNRNPLL ABHD16A MOCS1 TRIM67 MACC1 NAMPT DNAJC24 HIPK1 GLOD4 RRP1B CYP4F12 ZNF622 FBXO8 LOC100652770 GPR155 NOD1 FAM171A2
OR1Q1 PCGF3 UBASH3B SGSM2 PTPRS TAF5L GCH1 FAXC FZD3 OTUB2 LOC400682 USP40 ROBO3 MLN CNTFR PAX7 TAP1 PCGF6 KMT5C GFI1 RBMS2 DDX10 RNF144B ABL1 GBP6
LEMD2 ST6GAL1 FGD6 SLC6A13 NR5A2 LINC02914 IQSEC1 ASXL2 C17orf67 IRAG2 ANKRD26 MYO6 GIMAP1-GIMAP5 PRKAB1 NMT1 NRG2 CENPM PAIP2B CD33 DCAF17 PHLPP1 CDKL5 UFSP2 PADI2 MYOCD
PP2D1 DELEC1 RASGRP3 ZNF585A MAP3K4 EYA2 GSDME DUSP22 MSI2 GDNF ERCC6 RBM11 TLR1 FAM204A ERICH5 PRAMEF12 NID1 SH3PXD2A RALBP1 TTC17 CSRNP3 AUH VPS13D NCOA1 POU6F2
SRSF7 CARF CACNA1A SQOR TMEM108 SLC35E3 LOC440704 FAM13B CDC37 DNHD1 ZNF141 ATOSA STX17 PPP4R1L PFKFB2 CCDC69 TMEM91 AK9 B4GALNT1 ZNF815P DXO USP8 TBX1 MCTP1 LOC100505841
TRIQK USP9X RAB22A ADA2 ADAM23 CECR2 ANP32CP ITGAV NQO1 DIS3L JAKMIP1 RALGAPA2 CA10 GHR CIDECP1 ADD2 TESPA1 MAPK8IP3 WASF3 PRR5-ARHGAP8 THUMPD3 HCG26 PASK TEX9 CNPY3
RHBDD1 PCK1 UNC5B LINC00486 DRC3 DDB2 ARHGAP45 DSG2 ODAD2 MAOB HUS1 SLC71A1 PMEL SEMA4D ZDHHC23 SH3BP5 STIM2 LOC643770 TRMT2B DCP1B CAPRIN2 CSN3 PRIMA1 TCF7 SFXN1
REPS2 PTPRC INO80D UBXN11 ZNF382 IGBP1 SYTL4 AKT2 GABRB2 DIRC1 HAUS4 TRPC6 MAPDA LOC100507462 PILRA TMEM255A MBNL1 DNAI1 IL1RAPL2 ZNF229 AGTPBP1 PRMT8 PTN ZC3HAV1 AQP9
PDIA3 CHCHD3 SMAD5 NLGN4X PRICKLE2 SCG5 KCNK16 GNB4 MAPK4 PPFIBP1 TEAD4 TECPR1 ZSCAN29 KLHL4 SLC25A21 GLRA2 RAB9A BARD1 IPCEF1 UBE2R2 MRAS NAALAD2 MFAP1 FGF1 DSC1
TUBB CCL25 LOC400958 PART1 REN ACOT9 RPS9 ARG2 IL21R TCTN2 FAF2 MRC2 TUSC3 CCND2 RFC2 ATAD2 BIN3 DPP8 MEP1A REPIN1 ZNF185 IQCJ SLIT1 ZNF366 NRK
ABCD1 PTPRB DYNC1I1 OR10J1 ODAM HIVEP3 LARP4B SLC4A11 HPSE ZNF365 ACR MICAL3 RUNX1T1 FER AKR1C3 USP14 NOS2 ALDH2 PALS2 TNIP2 ZNF667 FRMD3 TRIM62 METTL15 ME1
SSTR5 KIAA1549L TNS3 BRCC3 EFNB2 KRR1 RNF212 ACP3 OTULIN MRPS10 APOH NBR2 ANKH RASGEF1C UBE2H NSMAF FAHD1 GNPTAB CNOT11 TRANK1 GBE1 STYK1 ZNF839 KISS1 EPCIP
GRHL2 GNB1 CPEB1 LINC00320 TDO2 THOC1 RBP3 TMEM260 PLCL1 C20orf173 DNAH12 RASSF2 CORO1C CDK6 PDXK MKS1 CRYL1 OR9G4 FBXO40 MBOAT1 NBR1 FER1L6 LIPK LOC100533997 HGSNAT
EWSR1 HDAC11 LAMP5 PADI4 FXYD3 FAM120A2P SYDE2 IL1R2 MUC20 ASPH MED13 TRIM33 AGMO KLF8 SMAD9 TRIM14 MYO19 TTYH2 DCAF12 CARS1 PKD1L2 TGOLN2 PIK3C3 LOC349160 KCNAB2
BEX5 NUF2 CRAMP1 TMEM201 LOC646730 KIAA0753 AIRE KIF20B PDLIM5 KCNT1 NEBL GSTA3 PDE1B ZW10 THTPA PRPS2 APOO MREG RNGTT DGKH TCP11 PDK1 H4C8 SCGB1D2 PHF2
PSME4 GATA3 CACNB1 FANCD2 YES1 AKAP7 CAPN2 RTN1 LHFPL3 TBL1X GCNT2 MVK ZNF271P OR8G5 RAPGEF1 DENND6A LOC100506422 ZNF208 ADGRL2 KATNBL1 ZNF414 RUBCN TULP3 TSHZ3 TGFBRAP1
FANCC NUGGC SLC17A2 GDPD2 MECP2 ALAS2 FNTA CFAP47 PLGRKT FAM216B PLA2G2E RYBP ERI3 LOC284865 CHIT1 CFAP96 LOC100505504 GRIN3B LMNA ZSWIM3 ZFR2 ACYP2 FAM13A LRRC3B AGPAT3
CCDC136 PANK1 GNAT2 PDZD8 ELP1 CSTF3 STK3 TMEM233 SNRPN JAK2 NDUFA11 EPHB2 DEFB125 USP28 STAC ATP6V1C1 ADAM22 ZDHHC7 PRMT3 ASAP2 TEX41 APBA1 IRAK1 AFDN SCD5
GP6 TRIM23 RAMP1 ACTL8 GGA2 SNRPD3 RTN4R SLAMF1 CD101 TGFB2 BAZ1A RAB8B ROPN1 LYPLAL1 MAK HID1 ASNS PRKX CCDC7 RAB11FIP4 KAT6B TRPS1 KCNA5 LRRC38 ITGB3BP
GTPBP8 HOMER1 CEP295 STK40 FAM120B FBXL18 SAMD14 ZNF503-AS1 COX16 USP10 TPO PPARG TULP4 SPMIP2 PTCHD4 C1orf21 MIB1 XPR1 FYN TTC29 CTNS SLC8B1 WWP2 TPCN1 NAP1L4
SEC24D TSPAN2 C21orf91 ARK2N ARHGAP30 TRIM63 SCN9A PTPN22 RRN3 GUCA1C COX6B1 IQGAP1 DRD3 CAPN14 MTARC1 CAPZB MKKS TNIP3 IGSF1 BBS2 LRTM2 LINC01618 KIN ZRANB2-DT MFN1
PKP4 LOC644838 POMK ARHGAP8 MYH11 PCDHGA11 PRAMENP TYW2 DKFZp451B082 SLC5A7 LRRC75A MMAB COPB1 FRK NTM SF3B3 BEST3 CNOT1 SDR42E1 MTX2 ALMS1 PLA2G1B DYM SPATS2L RB1CC1
LRRFIP1 CENPF ANXA13 LSM10 P3H2 TUFT1 HHIPL1 BCAP31 TFF2 SNX9 TOP1 ZNF704 RSBN1 WDR62 CLNK ASB17 VANGL1 RRP15 MRPL13 ALDH1A3 FAM110A SIDT1 SPDL1 ABCG5 LURAP1L
SNAP91 GUCY2EP DDA1 BARX2 NIPBL SMIM2-AS1 SLC16A12 OR1E2 ANXA5 IRX3 GAA IL1B ACVR2A GLS2 SLC6A18 TRHDE FIGLA AP4S1 EFHC2 GNG4 PAX5 SYT7 LGI2 EFL1 CYFIP2
ANKRD2 ADCY5 MAP4K4 HOOK3 TMEM267 CABP1 LINC00518 MS4A14 SMARCD3 TMEM200A NOX4 TAFA2 LRRN2 CHST15 IL1A CABS1 ACADSB CEP85 RBM14-RBM4 SPNS3 EBF4 CSN1S2BP BLOC1S5-TXNDC5 STARD3 BAIAP2L1
LOC650157 CLRN1-AS1 BRD3 TTC28 ABLIM1 METAP1 FAM193A ITGB1 CDKN1C ZMAT1 LRP2 EMILIN2 TICRR ZNF30 REM2 MAD1L1 COG4 IL31RA GREM2 OR2B3 ZSCAN30 ST8SIA4 VGLL4 FLJ37035 BCKDHB
APP CD274 MAP4 CHID1 SPTA1 SOBP TCN2 DNTTIP1 MAGEA11 TMLHE GFAP DCDC2 ADAM33 ATG10 RAVER2 FCHSD2 RTL4 CD96 SH3GLB2 PGBD1 TMEM209 TAC1 DDX24 DAAM2 PKIB
NSRP1 NUDT1 STARD8 NXF1 CALD1 DHRS2 LRRIQ1 KRABD5 REEP1 PARP15 ANKRD12 PLA1A TTC23L CD36 NIBAN2 COL1A2 ANKFY1 MPHOSPH6 TMEM35A CNNM1 DLC1 GPC3 GIPC2 TET3 RYR3
STAMBPL1 NGF BCL6 BTBD7 ATP10A UBE3B CCDC150 TMPRSS13 SDAD1 PIGG CAPZA1 DPF3 RAB31 EFCAB7 NOP16 SLCO2B1 PPP2CB KIF6 LRRC32 CSNK2A2 CSRP2 FH LSM4 NRCAM RET
CACNG4 GLIPR2 NCEH1 ZNF454 TNFRSF8 COL9A1 MCHR1 CLUHP3 CAMKMT OR4B1 TMEM185A MAT1A EPSTI1 CCDC172 KLHL15 CLPB GALC RNF217-AS1 ZNF521 NSUN3 GRHL1 JPT2 GUCD1 SNTG2 ZNF578
PLEKHA2 SYTL3 ADIPOQ ACADM LGI1 EMSY LOC100506207 CIPC ALDH6A1 PSTPIP1 PRELID2 TMEM123 LINC00466 C1QTNF9B HIVEP2 STON1 TSPAN18 SH2D3C GXYLT2 KIF26A ABCA3 MIR4500HG MLLT1 GSG1 SEPTIN6
C12orf42 KDM5A GNAS SLC3A1 USO1 EVC2 PIK3R3 ITGAE BAZ2B HFM1 GREB1 UXS1 PSMD13 CACNA2D4 PAPPA2 TRIOBP STAG2 DTNA PPP1R1C PHTF1 LOC100288798 ABCC13 PPP2R5E ITCH MAST2
SIL1 HYCC1 MASP1 TOX2 MYO1H PSD3 WDFY3-AS2 BOLA3 CXorf58 RBM28 VLDLR BARX1 FAM124A NOSTRIN LOC100507662 HDX MAPK10 KIAA1671 RAB37 ERAL1 PTCHD3 PTPN1 APOOL LDB3 FAM135B
DSC3 NAPB IL36B ATF3 KCTD10 CCDC184 ANKS1A SERINC5 GRM3 LYPD6B COG2 SMG6 HEPHL1 NEO1 CCDC178 IFT52 ANKRD31 CYP39A1 IGHMBP2 KDM3A LOC150935 TVP23C-CDRT4 ATG2B MYLK DEPDC1B
KCNE1 CUX1 NFATC1 ZC3H4 EIF3F PPP1R7 CTDP1 ZNF682 ZFYVE1 NME8 CXADR GRSF1 IL17A GRIA1 ZNF638 SLC22A4 BTRC GRIP2 UBE4B NKAP ARAP3 FREM3 LIPF ENDOD1 TBX5
MYT1 HSPA8 F8 CAPN5 USH1C ZNF829 TSPAN14 ACTR3 NEB PARVA MFSD12 MS4A5 FRS2 CDCP2 THSD4 CELF4 ITGA1 DHX32 PKP2 TATDN1 LMF2 LGALS9 AGBL3 CATSPER4 RSPH14
UQCC2 VWF C6orf58 ATP8B5P MRM2 HADHA SLC25A24 NUP35 IFI35 RBKS COQ8B MPPED2 HOXA11 C10orf105 FANK1 EMBP1 IFT140 VBP1 ATF7IP2 SLC8A1 FBLN5 PELI2 AWAT2 RIF1 ZNF264
PRIMPOL FLT3 ZNF879 LOC389033 DHX34 PDK3 LAMP2 RLF BCL2L15 VAC14 KCNMB1 PCDHA1 RPL27 GNG2 CECR3 CAGE1 KCNJ16 CHKA SSR3 TCAP KANK4 NAGA CHLSN SLC35F2 OLFM3
CDK2 ACTB SLMAP DIS3L2 AP3B2 ADAMTS20 PREX1 CLEC2A TSEN15 LAX1 MIDEAS FLACC1 MYO1F AKNA MXD1 COL7A1 KL BCL2 HAGH ANKRD33B IRAK3 PLEKHG6 ANKS4B DDIAS INPP1
SNX31 STRN ATG5 TBCD ZNF664-RFLNA EOLA1 CD109 ADH7 PLA2G4E WDR37 CDC42EP3 RAB40B AOX2P HDGFL3 TGIF1 MTNAP1 HNF1B SPOP E2F7 VSTM2B PGM5 MCM3 TRABD NEIL3 AP3B1
COBL SRR IL12RB2 GADD45A LYPD6 USP44 SEC63 MYO1B GABRA2 TCERG1L NRDE2 TMEM26 EPDR1 DIAPH1 EARS2 DNAH10 PZP2P SLC36A1 TYMSOS CREB3L2 COBLL1 ATP6V1E2 ARL6IP5 ELOVL7 YIPF5
GAB3 MTMR10 TPST2 CPLANE1 VPS35L ARHGAP23 SLC6A7 ZNF516 CHD2 ARK2C TANK GAS6 COL4A6 CPXM2 BDNF-AS OTOGL CPNE5 MYOM1 TXNRD1 HEATR4 CYB5B ALG6 RRAS2 C8orf34 NRP2
ROCK1 MSH4 DCAF8 F2RL2 ITGBL1 SFXN4 FAM124B SLC22A1 ABCA11P SYNJ2 MED16 THAP8 TMCC1 TNNI3K COL6A3 LINC00545 TUBD1 RBM19 FILIP1 MTMR6 DDX18 SYNE3 FREM1 ERN1 DZIP3
AMBRA1 MRPS15 STPG2 DEF8 DDX4 PDCD1LG2 RXRA SIGLEC7 ORC4 ARB2A RND2 TXNDC2 AP1B1 OSMR BEX4 INSC NPTXR LINC00536 RNF139 GAREM1 UPB1 LOC440600 KRT38 OR6T1 LOC100131347
ANPEP PTCD3 METTL25 HSPA12A SLC1A6 CABP7 TIPARP KCNC4 KIF3A MGMT PRPF31 MTMR3 SLC9A2 CNTN3 FOXO1 ROCK2 NBN KLHL6 CIITA BDKRB1 SLC47A2 ZNF652 TMEM61 ORC5 OR1D2
MATN2 KLHL1 AP1S3 UBR3 SLC7A11 SCUBE2 TTC21B BICRA DNAJC15 TBC1D26 EPHA4 ANXA1 RNF181 KIF13B HUS1B TYMS CYTH4 SWAP70 PLA2G12B CHMP4C AAA1 PSAP STK32C ANKRD30B GBP2
LRRC8D MYOC CSRP1 AK8 BLK SAFB NCKAP5L ENPP2 SURF6 ARHGDIB KLRB1 PDHX FAM222B LRIG3 RPS6KA6 GRB10 CD9 ACSL1 SAAL1 ENAH SYT6 IL33R LINC01121 CWC15 ADCY3
SLC35C1 TRIM44 ARHGEF5 LRGUK CRACDL FERMT1 VCL TRAF3IP2 STXBP6 STXBP5L DGKI MLX HSPA13 FAM117B TGFBR2 SHLD1 KRT76 LNX1 VPS4B PIWIL4 NDUFB11 RARS1 ME3 CDK7 ITGB3
ADNP2 GADL1 KIAA1958 SPATA22 MED31 DEFB1 CRX CELA3A PCDHGA1 FLRT2 RPL39 FLJ40288 FBXO36 GDPD5 LOC100507391 NIT2 BPTF DHX35 FNDC3A LOC100129636 SMIM23 KRT4 ILDR1 MME COA6
TAF7 CCDC33 HEG1 GBA3 TSPAN19 WNT9A DYDC2 AHNAK ZDHHC13 SLC22A3 HTR2A TOMM70 EHD2 PCDH19 MYT1L HLTF ZNF530 KCNK13 GSDMD SCN7A ABCC11 UBE2L3 MID1 SACK1B EEF2K
MRPL30 MLPH ABI3BP CCDC60 ENOSF1 MAP1B SYN1 THADA SGCE POLA1 CDC42BPB SHROOM2 SMC6 ZCCHC17 KATNAL1 CYTH1 CPAP UBD PRDM10 RAPGEF2 GALNT15 RNF17 DPH6 PLA2G4C HECW2
ELF1 CEP104 PRLR ACSL5 GALNT2 ZC3H6 LINC01630 ARHGEF37 RERGL SULT1E1 ADGRB2 LCT CCDC86 NLGN1 DHX29 HMCN2 RGL1 DACH1 RHAG AKAP8L ST6GALNAC1 FANCI TARBP1 CLIP4 GPR176
TSPOAP1 CRYM SMARCA5 TCP11L2 ZC3H12C MRTFB TAGLN3 FNBP1 CPEB3 TTLL9 ADCY10 TNFRSF11B ZIM2 NCOA3 LPAR3 PPP6R1 YTHDC2 CCDC162P TRAF4 SLC22A13 DCUN1D2 HJURP HOXA11-AS UBR4 TNRC6B
UCHL5 LPAL2 GPATCH2L OR10G9 LIN7B CDKL2 SHANK3 SYNGR1 GPR158 ZNF724 KLB IRX2 INTS7 PROSER2 DYTN LOC100505918 TOX3 EFCAB13 EXT1 ANGEL2 PIGW SLC26A11 CIMIP2C VWA3B MTPAP
ZBED11 SETDB2 TMEM181 EFR3B ZNF804A CCDC93 SH3BP1 ST14 CD99L2 TMEM105 OVCH1 MAP3K8 DAP GCM1 GALNT10 KTN1 AHI1-DT OR11H6 ITGA11 DTNB SATL1 CRYBG1 MOB1A MAP3K13 COL5A2
ZNF727 HS6ST2 EFCAB6 ATP2A3 SLC5A8 CHURC1-FNTB SUN1 KNSTRN NR1H3 ZNF225 NCALD BBOX1 EZH2 FAM169A WIPI1 TMEM92 HDAC8 RPF2 POLR1A OR2J3 BPIFB4 DBF4 FAM171A1 DMAP1 POU2F1
LATS2 FBXO41 GLB1 UNC80 NGEF QSER1 ARNT2 GUCY1A1 ADGRF2P DLEU2 KAT2B ACSM5 ARHGAP33 ATP1A4 CCDC40 SNPH DNAI7 LNP1 TRIP12 ARFRP1 LIMD1 EXD2 RNF126 TDRD5 ITIH5
SLC26A9 PTCH1 LDLRAD3 NOL4L TRERF1 CBS BIRC6 FBXO10 FTSJ3 MB21D2 PSMC5 RNF122 ATP6V1G2-DDX39B TLR8 LOC100505478 JKAMP TTC39B VRK1 B4GALT6 IRAG1-AS1 SPATA16 IQSEC2 LOC100506124 CEP112 ABLIM2
SAMD5 MEP1B AGPAT2 CNST MED13L TMEM72-AS1 KCNB2 RGS9BP TGFA SLC22A5 DEPDC7 SCLT1 NPR3 VSTM5 TMEM244 PTCHD1 TSPAN5 ATP2B3 ROCK1P1 DARS1 PAMR1 SCYL2 PSMD1 GREB1L SLC66A2
CYP4F2 MS4A7 MN1 CASD1 ZBTB16 COQ6 EEA1 CTCFL EFCAB11 SLC25A40 RPIA CLMB FOXN4 SPMIP7 CHN1 SKAP1 KCNJ5 POLR3A ZNF165 ZNF462
